Organism: Gallus gallus
Source: Gene Ontology annotations
Aspect: biological process
Evidence codes: IEA electronic annotation

Genes annotated directly (1):
- KCNMA1 (potassium calcium-activated channel subfamily M alpha 1): involved in, IEA

GO term: response to carbon monoxide
Any process that results in a change in state or activity of a cell or an organism (in terms of movement, secretion, enzyme production, gene expression, etc.) as a result of a carbon monoxide (CO) stimulus.
Identifier: GO:0034465
Parent terms: is a response to oxygen-containing compound
